# GOCC_9PLUS0_NON_MOTILE_CILIUM

Organism: Mus musculus
Source: MSigDB 2026.2.Mm, GO cellular component

9+0 non-motile cilium

Members (166):
Ttll5, Pcare, Prlhr, C130074G19Rik, Mertk, Cerkl, Nmur1, Sptbn5, Topors, Arl3, Mdm1, Pcdh15, Exoc8, Ccdc66, Nphp1, Gngt2, Rab37, Pde6a, Galr3, Galr2, Cacna1f, Iftap, Ift122, Gngt1, Arr3,
Cnga1, Adgrv1, Pcdhb16, Stx3, Ift88, Pde6c, Opn3, Map1b, Cngb3, Drd1, Npy5r, Ift20, Guca1a, Atp1a4, Lyar, Kif3a, Prkca, Rho, Phlpp2, Slc24a1, D630045J12Rik, Slc24a2, Tmem237, Myo3b, Ush1c,
Arl13a, Cngb1, Magi2, Pdc, Pex6, Ahi1, Kif17, Cfap96, Opn1mw, Mak, Shank2, Prph, Npy2r, Gnat1, Fam161a, Map1a, Pip4k2a, Rp1, Gucy2f, Rpgr, Rp1l1, Rapgef4, Rpgrip1l, Ift57, Crb1,
Myo5a, Ttll6, Myrip, Ocrl, Prcd, Arl13b, Nphp4, Inha, Grk1, Pde6g, Tsga10ip, Abca4, Gnat3, Ptgs1, Exoc5, Pde6b, Bbs4, Lca5, Pde6d, Ift140, Rpgrip1, Drd5, Septin2, Mchr1, Prom1,
Myo7a, Nup42, Cetn2, Npffr1, Rcvrn, Cdhr1, Ttc8, Alpk1, Smo, Guca1b, Gnb3, Hnf1a, Opn5, Bsg, Cep290, Cep250, Gnb5, Ush1g, Whrn, Cib2, Pcdhb22, Bbs7, Opn1sw, Rgs9bp, Plekhb1,
Tulp1, Prph2, Vcan, Iqcb1, Rgs9, Ush2a, Rom1, Ttll4, Sdccag8, Tulp3, Ttll7, Spata7, Tbcc, Pde6h, Gnat2, Exoc7, Slc24a4, Impg1, Rd3, Sstr3, Ift52, Kifap3, Cnga3, Gucy2e, Enkd1,
Cetn3, Dynll2, Phyh, Sag, Exoc2, Cfap410, Ift80, Gnb1, Cetn1, Nxnl1, Drd2, Ptprk, Ank3, Wdr19, Rab27a, Pkhd1

Exact source: GO:0097731
